microvillus inclusion disease
Drosophila melanogaster, Alliance of Genome Resources disease annotations

A congenital diarrhea characterized by onset of intractable life-threatening watery diarrhea during infancy, lack of microvilli on the surface of enterocytes and occurrence of intracellular vacuolar structures containing microvilli that has material basis in homozygous or compound heterozygous mutation in the MYO5B gene on chromosome 18q21.

Identifier: DOID:0060775
Synonyms: congenital familial protracted diarrhea with enterocyte brush-border abnormalities; congenital microvillous atrophy; congenital microvillus atrophy; Davidson disease; DIAR2; diarrhea 2 with microvillus atrophy
Parent terms: is a autosomal recessive disease; is a congenital diarrhea; is a glycoproteinosis; is a Malabsorption Syndromes
Evidence codes: IEA electronic annotation

Associated genes (2):
- didum (dilute class unconventional myosin): implicated via orthology, IEA based on MYO4 (Sce), MYO5B (Hsa), Myo5b (Mmu), myo5b (Dre)
- Cdc42 (Cell division cycle 42): implicated via orthology, IEA based on Cdc42 (Mmu)
